# glucuronylgalactosylproteoglycan 4-beta-N-acetylgalactosaminyltransferase activity

Organism: Drosophila melanogaster
Source: Gene Ontology annotations
Aspect: molecular function
Evidence codes: IDA direct assay

Catalysis of the reaction: D-glucuronyl-1,3-beta-D-galactosylproteoglycan + UDP-N-acetylgalactosamine = N-acetyl-D-galactosaminyl-1,4-beta-D-glucuronyl-1,3-beta-D-galactosylproteoglycan + UDP.

Genes annotated directly (1):
- Csgalnact (Chondroitin sulfate N-acetylgalactosaminyltransferase): enables, IDA PMID:41062067

Identifier: GO:0047237
Synonyms: glucuronylgalactosylproteoglycan beta-1,4-N-acetylgalactosaminyltransferase activity; N-acetylgalactosaminyltransferase I activity
Parent terms: is a acetylgalactosaminyltransferase activity
